Organism: Rattus norvegicus
Source: Rat Genome Database disease ontology annotations
Evidence codes: ISO sequence orthology

Genes annotated directly (1):
- Kics2 (KICSTOR subunit 2): ISO from ClinVar; ISO from OMIM

Disease: autosomal recessive intellectual developmental disorder 83
An autosomal recessive intellectual developmental disorder characterized by global developmental delay with mildly delayed walking (by a few years), mild to moderate intellectual disability, and poor or absent speech that has material basis in homozygous or compound heterozygous mutation in the KICS2 gene on chromosome 12q14.
Identifier: DOID:0061114
Synonyms: MRT83
Parent terms: is a autosomal recessive intellectual developmental disorder
